angioedema
Danio rerio, Alliance of Genome Resources disease annotations

A skin disease characterized by one or more areas of well-demarcated, non-pitting edema of deep subcutaneous tissues.

Identifier: DOID:1558
Synonyms: angioedemas; angioneurotic edema; angioneurotic edemas; angioneurotic oedema; Giant Urticaria; giant urticarias
Parent terms: is a vascular skin disease
Child terms with annotated genes: acquired angioedema (4); hereditary angioedema (10); vibratory urticaria (1)
Evidence codes: IEA electronic annotation

Associated genes (1):
- serping1 (serpin peptidase inhibitor, clade G (C1 inhibitor), member 1): implicated via orthology, IEA based on SERPING1 (Hsa)

Further genes annotated to more specific terms (11):
- f7 (coagulation factor VII)
- si:dkey-121b10.7 (si:dkey-121b10.7)
- kng1 (kininogen 1)
- angpt1 (angiopoietin 1)
- f7i (coagulation factor VIIi)
- myof (myoferlin)
- f2 (coagulation factor II, thrombin)
- myofl (myoferlin like)
- adgre5b.3 (adhesion G protein-coupled receptor E5b, duplicate 3)
- xpnpep2 (X-prolyl aminopeptidase (aminopeptidase P) 2, membrane-bound)
- plg (plasminogen)
